Elevated circulating C-peptide concentration
Homo sapiens, Human Phenotype Ontology gene annotations

The concentration of C-peptide in the blood circulation is above the upper limit of normal.

Identifier: HP:0030796
Synonyms: Elevated C-peptide concentration; Elevated C-peptide level; Elevated C-peptide level in blood; Increased C peptide level; Increased C-peptide concentration; Increased C-peptide level
Parent terms: is a Abnormal circulating C-peptide concentration

Genes with this phenotype in their diseases (8):
- ABCC8 (ATP binding cassette subfamily C member 8): Autosomal dominant hyperinsulinism due to SUR1 deficiency (ORPHA:276575, very frequent)
- CIDEC (cell death inducing DFFA like effector c): CIDEC-related familial partial lipodystrophy (OMIM:615238, 1/1)
- HADH (hydroxyacyl-CoA dehydrogenase): Hyperinsulinism due to short chain 3-hydroxylacyl-CoA dehydrogenase deficiency (ORPHA:71212, very frequent)
- HNF1A (HNF1 homeobox A): Hyperinsulinism due to HNF1A deficiency (ORPHA:324575, very frequent)
- INSR (insulin receptor): Rabson-Mendenhall syndrome (ORPHA:769, frequent); Donohue syndrome (OMIM:246200, 2/2)
- KCNJ11 (potassium inwardly rectifying channel subfamily J member 11): Autosomal dominant hyperinsulinism due to Kir6.2 deficiency (ORPHA:276580, very frequent); Autosomal recessive hyperinsulinism due to Kir6.2 deficiency (ORPHA:79644, very frequent)
- SLC25A36 (solute carrier family 25 member 36): hyperinsulinemic hypoglycemia, familial, 8 (OMIM:620211, 1/2)
- UCP2 (uncoupling protein 2): Hyperinsulinism due to UCP2 deficiency (ORPHA:276556, very frequent)
